Ceramide (d18:1/16:0) (HMDB04949)
Homo sapiens, Enrichr library HMDB Metabolites

Set type: enzymes and proteins linked to a metabolite
Resource: http://www.hmdb.ca/downloads

Genes (28):
- ACER1 (alkaline ceramidase 1)
- ACER2 (alkaline ceramidase 2)
- ASAH1 (N-acylsphingosine amidohydrolase 1)
- ASAH2 (N-acylsphingosine amidohydrolase 2)
- ASAH2B (N-acylsphingosine amidohydrolase 2B)
- AUH (AU RNA binding methylglutaconyl-CoA hydratase)
- CERK (ceramide kinase)
- CERT1 (ceramide transporter 1)
- ENPP7 (ectonucleotide pyrophosphatase/phosphodiesterase 7)
- GALC (galactosylceramidase)
- GBA1 (glucosylceramidase beta 1)
- IVD (isovaleryl-CoA dehydrogenase)
- LARS1 (leucyl-tRNA synthetase 1)
- LARS2 (leucyl-tRNA synthetase 2, mitochondrial)
- LCT (lactase)
- MCCC1 (methylcrotonyl-CoA carboxylase subunit 1)
- MCCC2 (methylcrotonyl-CoA carboxylase subunit 2)
- PLPP1 (phospholipid phosphatase 1)
- PLPP2 (phospholipid phosphatase 2)
- PLPP3 (phospholipid phosphatase 3)
- SGMS1 (sphingomyelin synthase 1)
- SGMS2 (sphingomyelin synthase 2)
- SMPD1 (sphingomyelin phosphodiesterase 1)
- SMPD2 (sphingomyelin phosphodiesterase 2)
- SMPD3 (sphingomyelin phosphodiesterase 3)
- SMPD4 (sphingomyelin phosphodiesterase 4)
- UGCG (UDP-glucose ceramide glucosyltransferase)
- UGT8 (UDP glycosyltransferase 8)
